Primary chondrosarcoma of bone
Homo sapiens, Enrichr library DisGeNET

Set type: genes associated with a disease
Resource: https://www.disgenet.org

Genes (12):
CXCL12, KIT, TP53, CXCR4, MTOR, CYP19A1, SOX9, SMARCB1, IDH1, RUNX2, FGFR3, TCF7
